# nuclear type mitochondrial complex I deficiency 1

Organism: Xenopus laevis
Source: Alliance of Genome Resources disease annotations
Evidence codes: IEA electronic annotation

A nuclear type mitochondrial complex I deficiency that has material basis in homozygous or compound heterozygous mutation in the NDUFS4 gene on chromosome 5q11.2.

Associated genes (2):
- ndufs4.S (NADH:ubiquinone oxidoreductase subunit S4 S homeolog): implicated via orthology, IEA based on NDUFS4 (Hsa)
- ndufs4.L (NADH:ubiquinone oxidoreductase subunit S4 L homeolog): implicated via orthology, IEA based on NDUFS4 (Hsa)

Identifier: DOID:0112074
Synonyms: MC1DN1
Parent terms: is a autosomal recessive disease; is a nuclear type mitochondrial complex I deficiency
